microRNA set: GO0002455 humoral immune response mediated by circulating immunoglobulin
Species: Homo sapiens
Database: miEAA, miRWalk GO mature

microRNAs (2):
hsa-miR-335-5p hsa-miR-7-5p
